NONHSAG009373
Homo sapiens, miEAA, NPInter mature

microRNAs (4):
hsa-miR-186-3p, hsa-miR-200b-5p, hsa-miR-200c-3p, hsa-miR-429
